# Ataxia-oculomotor apraxia type 1

Organism: Homo sapiens
Source: Orphanet rare diseases and associated genes

A rare autosomal recessive cerebellar ataxia, characterized by progressive cerebellar ataxia associated with oculomotor apraxia, severe neuropathy, and hypoalbuminemia.

Associated genes (1):
- APTX (aprataxin): disease-causing germline mutation(s), PMID:20301629

Identifier: ORPHA:1168
Parent terms: is a Autosomal recessive cerebellar ataxia due to a DNA repair defect; is a Rare genetic brainstem or cerebellar disorder with ophthalmic involvement as a major feature; is a Rare brainstem or cerebellar disorder with ophthalmic involvement as a major feature
